Organism: Homo sapiens
Source: Human Phenotype Ontology gene annotations

Genes with this phenotype in their diseases (56):
- DNAJC30 (DnaJ heat shock protein family (Hsp40) member C30): Leber hereditary optic neuropathy (ORPHA:104, frequent)
- MT-ND4L (mitochondrially encoded NADH 4L dehydrogenase): Leber hereditary optic neuropathy (ORPHA:104, frequent)
- LCA5 (lebercilin LCA5): Severe early-childhood-onset retinal dystrophy (ORPHA:364055, occasional)
- HLA-A (major histocompatibility complex, class I, A): Birdshot chorioretinopathy (ORPHA:179, frequent)
- KCNA1 (potassium voltage-gated channel subfamily A member 1): episodic ataxia type 1 (OMIM:160120); Episodic ataxia type 1 (ORPHA:37612, frequent)
- MT-ND1 (mitochondrially encoded NADH dehydrogenase 1): Leber hereditary optic neuropathy (ORPHA:104, frequent)
- ATP1A2 (ATPase Na+/K+ transporting subunit alpha 2): migraine, familial hemiplegic, 2 (OMIM:602481)
- TRANK1 (tetratricopeptide repeat and ankyrin repeat containing 1): Kleine-Levin syndrome (ORPHA:33543, occasional)
- SLC12A3 (solute carrier family 12 member 3): Gitelman syndrome (OMIM:263800, very rare); Gitelman syndrome (ORPHA:358, very rare)
- OVOL2 (ovo like zinc finger 2): Posterior polymorphous corneal dystrophy (ORPHA:98973, very rare)
- MT-ND2 (mitochondrially encoded NADH dehydrogenase 2): Leber hereditary optic neuropathy (ORPHA:104, frequent)
- ALMS1 (ALMS1 centrosome and basal body associated protein): Severe early-childhood-onset retinal dystrophy (ORPHA:364055, occasional)
- KCNJ13 (potassium inwardly rectifying channel subfamily J member 13): Severe early-childhood-onset retinal dystrophy (ORPHA:364055, occasional)
- MT-ND4 (mitochondrially encoded NADH dehydrogenase 4): Leber hereditary optic neuropathy (ORPHA:104, frequent)
- COL8A2 (collagen type VIII alpha 2 chain): Posterior polymorphous corneal dystrophy (ORPHA:98973, very rare)
- SLC4A11 (solute carrier family 4 member 11): Congenital hereditary endothelial dystrophy type II (ORPHA:293603, frequent)
- LAMP2 (lysosome associated membrane protein 2): Danon disease (ORPHA:34587, frequent)
- OTX2 (orthodenticle homeobox 2): Severe early-childhood-onset retinal dystrophy (ORPHA:364055, occasional)
- HLA-DRB1 (major histocompatibility complex, class II, DR beta 1): Giant cell arteritis (ORPHA:397, frequent); sarcoidosis (OMIM:181000); Vogt-Koyanagi-Harada disease (ORPHA:3437, frequent)
- HLA-B (major histocompatibility complex, class I, B): Giant cell arteritis (ORPHA:397, frequent)
- P4HA2 (prolyl 4-hydroxylase subunit alpha 2): Giant cell arteritis (ORPHA:397, frequent)
- PRPH2 (peripherin 2): Severe early-childhood-onset retinal dystrophy (ORPHA:364055, occasional)
- MT-ND6 (mitochondrially encoded NADH dehydrogenase 6): Leber hereditary optic neuropathy (ORPHA:104, frequent)
- CLCNKB (chloride voltage-gated channel Kb): Gitelman syndrome (ORPHA:358, very rare)
- UBAP1L (ubiquitin associated protein 1 like): Zeitz-Han retinal dystrophy (OMIM:621558, 2/2)
- MT-CO1 (mitochondrially encoded cytochrome c oxidase I): Leber hereditary optic neuropathy (ORPHA:104, frequent)
- SCN4A (sodium voltage-gated channel alpha subunit 4): Myotonia fluctuans (ORPHA:99734, occasional)
- ZEB1 (zinc finger E-box binding homeobox 1): Posterior polymorphous corneal dystrophy (ORPHA:98973, very rare)
- ABCA1 (ATP binding cassette subfamily A member 1): Apolipoprotein A-I deficiency (ORPHA:425, frequent)
- PTPN22 (protein tyrosine phosphatase non-receptor type 22): Giant cell arteritis (ORPHA:397, frequent); Vogt-Koyanagi-Harada disease (ORPHA:3437, frequent)
- SCN9A (sodium voltage-gated channel alpha subunit 9): primary erythermalgia (OMIM:133020)
- GRHL2 (grainyhead like transcription factor 2): Posterior polymorphous corneal dystrophy (ORPHA:98973, very rare)
- DBH (dopamine beta-hydroxylase): Dopamine beta-hydroxylase deficiency (ORPHA:230, occasional)
- MT-ND5 (mitochondrially encoded NADH dehydrogenase 5): Leber hereditary optic neuropathy (ORPHA:104, frequent)
- COL4A1 (collagen type IV alpha 1 chain): brain small vessel disease 1 with or without ocular anomalies (OMIM:175780)
- COL17A1 (collagen type XVII alpha 1 chain): Epithelial recurrent erosion dystrophy (ORPHA:293381, frequent)
- RPE65 (retinoid isomerohydrolase RPE65): Severe early-childhood-onset retinal dystrophy (ORPHA:364055, occasional)
- APOA1 (apolipoprotein A1): Apolipoprotein A-I deficiency (ORPHA:425, frequent)
- TACSTD2 (tumor associated calcium signal transducer 2): gelatinous drop-like corneal dystrophy (OMIM:204870); Gelatinous drop-like corneal dystrophy (ORPHA:98957, very frequent)
- NOP56 (NOP56 ribonucleoprotein): Spinocerebellar ataxia type 36 (ORPHA:276198, frequent)
- MT-ATP6 (mitochondrially encoded ATP synthase 6): Leber hereditary optic neuropathy (ORPHA:104, frequent)
- FAS (Fas cell surface death receptor): Vogt-Koyanagi-Harada disease (ORPHA:3437, frequent)
- HGSNAT (heparan-alpha-glucosaminide N-acetyltransferase): retinitis pigmentosa 73 (OMIM:616544, 1/6)
- CABP4 (calcium binding protein 4): Severe early-childhood-onset retinal dystrophy (ORPHA:364055, occasional)
- VSX1 (visual system homeobox 1): Posterior polymorphous corneal dystrophy (ORPHA:98973, very rare)
- SPATA7 (spermatogenesis associated 7): Severe early-childhood-onset retinal dystrophy (ORPHA:364055, occasional)
- MT-CO3 (mitochondrially encoded cytochrome c oxidase III): Leber hereditary optic neuropathy (ORPHA:104, frequent)
- LIM2 (lens intrinsic membrane protein 2): cataract 19 multiple types (OMIM:615277, 3/3)
- MT-CYB (mitochondrially encoded cytochrome b): Leber hereditary optic neuropathy (ORPHA:104, frequent)
- SOST (sclerostin): sclerosteosis 1 (OMIM:269500, 1/1)
- FDXR (ferredoxin reductase): multiple mitochondrial dysfunctions syndrome 9B (OMIM:620887, 1/1)
- NLRP3 (NLR family pyrin domain containing 3): keratitis fugax hereditaria (OMIM:148200)
- LRAT (lecithin retinol acyltransferase): Severe early-childhood-onset retinal dystrophy (ORPHA:364055, occasional)
- TGFBI (transforming growth factor beta induced): Granular corneal dystrophy type II (ORPHA:98963, occasional)
- NDUFS2 (NADH:ubiquinone oxidoreductase core subunit S2): Leber hereditary optic neuropathy (ORPHA:104, frequent)
- MAPT (microtubule associated protein tau): supranuclear palsy, progressive, 1 (OMIM:601104); Classic progressive supranuclear palsy syndrome (ORPHA:240071, frequent)

Further genes annotated to more specific terms (1):
CACNA1A

Phenotype: Blurred vision
Lack of sharpness of vision resulting in the inability to see fine detail.
Identifier: HP:0000622
Parent terms: is a Abnormality of vision
Child terms with annotated genes: Transient unilateral blurring of vision (2)
